Organism: Homo sapiens
Source: HGNC gene groups

Members (2):
- MT-CO2 (mitochondrially encoded cytochrome c oxidase II)
- PKHD1L1 (PKHD1 like 1)

Further genes annotated to more specific terms (18):
- CP (ceruloplasmin)
- EFNA1 (ephrin A1)
- EFNA2 (ephrin A2)
- EFNA3 (ephrin A3)
- EFNA4 (ephrin A4)
- EFNA5 (ephrin A5)
- EFNB1 (ephrin B1)
- EFNB2 (ephrin B2)
- EFNB3 (ephrin B3)
- F5 (coagulation factor V)
- F8 (coagulation factor VIII)
- HEPH (hephaestin)
- HEPHL1 (hephaestin like 1)
- PADI1 (peptidyl arginine deiminase 1)
- PADI2 (peptidyl arginine deiminase 2)
- PADI3 (peptidyl arginine deiminase 3)
- PADI4 (peptidyl arginine deiminase 4)
- PADI6 (peptidyl arginine deiminase 6)

Gene group: Cupredoxin superfamily
Identifier: HGNC group 3427
Child terms with annotated genes: Ephrins (EFN) (8); Peptidyl arginine deiminases (PADI) (5); Multicopper oxidase family (5)
